microRNA set: positive regulation of gastrulation (GO:2000543)
Species: Mus musculus
Database: miEAA, GO Annotations indirect mature

microRNAs (11):
- mmu-miR-124-3p
- mmu-miR-149-5p
- mmu-miR-155-5p
- mmu-miR-17-5p
- mmu-miR-20a-5p
- mmu-miR-30e-5p
- mmu-miR-324-3p
- mmu-miR-340-5p
- mmu-miR-34b-5p
- mmu-miR-7b-5p
- mmu-miR-9-5p
